Organism: Homo sapiens
Source: Enrichr library DisGeNET
Set type: genes associated with a disease
Resource: https://www.disgenet.org

Genes (69):
- GSTP1 (glutathione S-transferase pi 1)
- PTAFR (platelet activating factor receptor)
- CCR1 (C-C motif chemokine receptor 1)
- PYROXD1 (pyridine nucleotide-disulphide oxidoreductase domain 1)
- RPGR (retinitis pigmentosa GTPase regulator)
- IL10 (interleukin 10)
- MBL2 (mannose binding lectin 2)
- STAT1 (signal transducer and activator of transcription 1)
- NGF (nerve growth factor)
- IGHG3 (immunoglobulin heavy constant gamma 3 (G3m marker))
- IL4 (interleukin 4)
- IGHA1 (immunoglobulin heavy constant alpha 1)
- LCN2 (lipocalin 2)
- CD248 (CD248 molecule)
- FCGR2A (Fc gamma receptor IIa)
- IL2 (interleukin 2)
- VDR (vitamin D receptor)
- CMPK2 (cytidine/uridine monophosphate kinase 2)
- SERPINA13P (serpin family A member 13, pseudogene)
- TRBV20OR9-2 (T cell receptor beta variable 20/OR9-2 (non-functional))
- TREX1 (three prime repair exonuclease 1)
- SMN2 (survival of motor neuron 2, centromeric)
- IDS (iduronate 2-sulfatase)
- DEFA1 (defensin alpha 1)
- DCLRE1C (DNA cross-link repair 1C)
- DEFA3 (defensin alpha 3)
- TSLP (thymic stromal lymphopoietin)
- TPP2 (tripeptidyl peptidase 2)
- ALG12 (ALG12 alpha-1,6-mannosyltransferase)
- FOXJ1 (forkhead box J1)
- BPIFA1 (BPI fold containing family A member 1)
- IL1B (interleukin 1 beta)
- PEX13 (peroxisomal biogenesis factor 13)
- IL5 (interleukin 5)
- IFNA1 (interferon alpha 1)
- NR3C1 (nuclear receptor subfamily 3 group C member 1)
- TAS2R38 (taste 2 receptor member 38)
- SH2D1A (SH2 domain containing 1A)
- FCN3 (ficolin 3)
- SMN1 (survival of motor neuron 1, telomeric)
- ICOS (inducible T cell costimulator)
- LEPR (leptin receptor)
- CMPK1 (cytidine/uridine monophosphate kinase 1)
- SLC9A6 (solute carrier family 9 member A6)
- PLG (plasminogen)
- FCN2 (ficolin 2)
- GLRX (glutaredoxin)
- PROS1 (protein S)
- TP53 (tumor protein p53)
- COMT (catechol-O-methyltransferase)
- IKBKB (inhibitor of nuclear factor kappa B kinase subunit beta)
- COPD (Pulmonary disease, chronic obstructive, severe early-onset)
- FBLN5 (fibulin 5)
- SLC12A6 (solute carrier family 12 member 6)
- IL13 (interleukin 13)
- CD14 (CD14 molecule)
- OFD1 (OFD1 centriole and centriolar satellite protein)
- PLAU (plasminogen activator, urokinase)
- IFNA13 (interferon alpha 13)
- MUC5AC (mucin 5AC, oligomeric mucus/gel-forming)
- PF4 (platelet factor 4)
- IL11 (interleukin 11)
- SERPINE1 (serpin family E member 1)
- CFTR (CF transmembrane conductance regulator)
- IL18 (interleukin 18)
- CD8A (CD8 subunit alpha)
- DEFB1 (defensin beta 1)
- IL6 (interleukin 6)
- SARS1 (seryl-tRNA synthetase 1)

Gene set: Respiratory Tract Infections
